# type I interferon production (GO:0032606)

Organism: Mus musculus
Source: miEAA, GO Annotations indirect mature

microRNAs (37):
- mmu-let-7a-5p
- mmu-let-7b-5p
- mmu-let-7c-5p
- mmu-let-7d-5p
- mmu-let-7e-5p
- mmu-let-7f-5p
- mmu-let-7g-5p
- mmu-let-7i-5p
- mmu-miR-10a-5p
- mmu-miR-10b-5p
- mmu-miR-124-3p
- mmu-miR-150-5p
- mmu-miR-1953
- mmu-miR-1961
- mmu-miR-202-3p
- mmu-miR-203-3p
- mmu-miR-24-3p
- mmu-miR-29a-3p
- mmu-miR-3065-5p
- mmu-miR-3082-5p
- mmu-miR-3097-3p
- mmu-miR-31-5p
- mmu-miR-3100-5p
- mmu-miR-3104-5p
- mmu-miR-329-3p
- mmu-miR-339-5p
- mmu-miR-350-3p
- mmu-miR-362-3p
- mmu-miR-450b-3p
- mmu-miR-489-3p
- mmu-miR-5135
- mmu-miR-665-3p
- mmu-miR-695
- mmu-miR-697
- mmu-miR-706
- mmu-miR-717
- mmu-miR-98-5p
